decreased DNA double-strand break processing
Schizosaccharomyces pombe, PomBase single-locus phenotype annotations

A cellular process phenotype in which DNA double-strand break resection is decreased. DNA double-strand break resection is the process by which long-tract single-stranded 3'-end DNA is generated by removal of bases from a 5' end from which SPO11/Rec12-oligonucleotide complexes have been removed.

Identifier: FYPO:0006686
Synonyms: decreased DNA double-strand break resection; decreased DNA double-strand break resectioning; decreased DSB processing; reduced DNA double-strand break processing
Parent terms: is a abnormal DNA recombination
Child terms with annotated genes: decreased DNA double-strand break processing during double-strand break repair via homologous recombination (5)

Genes whose perturbation gives this phenotype (4):
- exo1 (exonuclease I Exo1): exo1delta (deletion, microscopy) PMID:33723569
- fft3 (protein Fft3): fft3delta (deletion, Other) PMID:31575705
- mst1 (histone acetyltransferase, KAT5 family Mst1): mst1-L344S (amino_acid_mutation, Not assayed or wild type, microscopy) PMID:33723569
- pht1 (histone H2A.Z-like protein Pht1): pht1-4KR (amino_acid_mutation, Not assayed or wild type, microscopy) PMID:33723569

Further genes annotated to more specific terms (3):
ctp1, mre11, pku80
